Gene list: gremlin
Species: Homo sapiens
Database: Harmonizome dataset GeneRIF Biological Term Annotations
Set type: biological term
Association: gene-biological term associations from literature-supported statements describing functions of genes
Measurement: association by literature curation

Genes (16):
- BMP2 (bone morphogenetic protein 2)
- BMP4 (bone morphogenetic protein 4)
- BMP7 (bone morphogenetic protein 7)
- CCN2 (cellular communication network factor 2)
- CREB1 (cAMP responsive element binding protein 1)
- DKK1 (dickkopf Wnt signaling pathway inhibitor 1)
- FST (follistatin)
- GREM1 (gremlin 1, DAN family BMP antagonist)
- IL6 (interleukin 6)
- NOG (noggin)
- SFRP1 (secreted frizzled related protein 1)
- SMAD3 (SMAD family member 3)
- STAT3 (signal transducer and activator of transcription 3)
- TGFB1 (transforming growth factor beta 1)
- TGFB2 (transforming growth factor beta 2)
- YWHAH (tyrosine 3-monooxygenase/tryptophan 5-monooxygenase activation protein eta)
